# CLOCK human tf ARCHS4 coexpression

Organism: Homo sapiens
Source: Enrichr library ARCHS4 TFs Coexp
Set type: genes whose expression correlates most with the named gene across public RNA-seq samples
Resource: http://amp.pharm.mssm.edu/archs4

Genes (299):
ABCA5, ACCSL, ACTL8, ACTR3, ADAD1, AEBP2, AHCTF1, AKAP9, ALG6, ANKIB1, ANKRD17, ARB2BP, ARFGEF1, ARHGAP21, ARHGEF12, ARIH1, ARL1, ARL6IP6, ARSJ, ASAP1, ASH1L, ATL3, ATOSA, AURKA, BACE1,
BCL2L10, BLTP1, BMP15, BMPR2, BOD1, BTG4, BTRC, C11orf40, CACUL1, CAMSAP2, CARMIL1, CCDC148, CCDC6, CCNB3, CCNYL1, CD44, CDC42BPA, CFAP58, CIART, CLIC4, CMTM4, CPEB4, CPLANE1, CPNE3, CREB3L2,
CSNK1A1, CSNK1G1, CTNND1, DAB2, DCUN1D1, DENND4C, DERL1, DICER1, DLGAP5, DMRTB1, DMXL1, DNAJC13, DNAJC3, DNMT1, DST, EBLN1, EDEM3, EEF1AKMT3, EFR3A, EIF2S2P5, EIF4E1B, EIF4ENIF1, ELL2, EPB41L5, ERCC6,
ERO1A, ESRP1, EXT1, EZHIP, FAM114A1, FAM13A, FAM220A, FBXW2, FEZ2, FGF14, FGF5, FNDC3B, FRS2, GDF9, GEMIN5, GLS, GNA14, GOLGA4, GPATCH2, GPR22, GPR39, GPR83, GSK3B, GTF2A1L, H1-1,
H1-8, HECTD1, HIVEP1, HMGB1P27, HMGB1P47, HNRNPMP1, IBTK, INO80D, INTS6, KANSL1L, KATNAL1, KCNC4, KCNK9, KDM1B, KIAA1217, KIAA1549L, KMT2C, KPNA4, KPNA7, KTN1, LCLAT1, LCOR, LIMCH1, LMAN1, LONP2,
LOX, LPP, LRRC58, LTN1, MAP4K3, MED13, MGA, MIER1, MKLN1, MKRN6P, MOB1B, MORF4L1, MOS, MRPL39, MT1X, MTND4P15, MTX3, MYO9A, NAA50, NCAPD2P1, NCKAP1, NDUFS1, NF1, NFAT5, NLRP13,
NLRP4, NLRP5, NLRP8, NLRP9, NR3C2, NT5DC3, NUMB, OAT, OOEP, OOSP1, OOSP2, OR2L1P, OSBPL10, PABIR1, PABPN1L, PADI6, PALS2, PAPOLA, PAPSS2, PARVA, PATJ, PCP4L1, PDE7B, PDE8B, PEAK1,
PHF3, PHLDB2, PIK3C2A, PIK3R4, PLEKHA5, PLIN2, POGZ, PPFIBP1, PPP1CB, PPP2R5E, PPP6R3, PRICKLE2, PRKAA2, PROSER1, PTEN, PTK2, PTPN14, PTPN21, PTPN3, PURA, QTRT2, RAB23, RAB3B, RALGAPA1, RANBP2,
RAPH1, RASAL2, REC114, RECK, REEP3, RGPD6, RNF11, ROCK2, RP1-253B10.1, RP11-345I18.4, RP11-462B18.3, RP11-829H16.5, RP3-454G6.2, RP3-468K18.6, SAMD8, SBNO1, SETD7, SGCB, SGMS2, SH2D4A, SHTN1, SIPA1L1, SKP1, SLC2A13, SLC30A7,
SLC35F5, SLC38A8, SLC39A9, SLC4A7, SLMAP, SMAD2, SMURF2, SNTB2, SOHLH2, SPIRE1, SRGAP2C, SSR1, SSR3, STRBP, SULT1E1, SUPT20HL2, SYCP2, SYNJ1, TANC2, TAOK1, TASOR2, TBL1XR1, TEAD1, TECTA, TJP1,
TMEM245, TMEM263, TOR1AIP2, TPM4, TPRXL, TRIM77, TRIP11, TRPM7, TSC22D2, TSLIG2, TUBB7P, TUBB8, TUBB8B, TUBB8P10, TUBB8P7, TUBB8P8, TUBB8P9, TUBBP5, TULP4, TWF1, UACA, UBA6, UBE2Q2, UBE3A, UBR3,
UNC13C, USO1, USP2, USP34, USP53, VPS13A, VPS13B, WDFY3, WEE2, ZAR1, ZAR1L, ZBTB41, ZDBF2, ZFR, ZFYVE9, ZHX3, ZNF165, ZNF451, ZNF461, ZNF483, ZNF840P, ZP1, ZP2, ZP4
